Pathway: BIOCARTA_TOLL_PATHWAY
Species: Rattus norvegicus
Database: MSigDB C2, Enrichment Map gene sets
Note: members projected from human orthologs

Genes (24):
Map3k1, Rela, Map2k6, Map2k3, Map3k14, Nfkbia, Nfkb1, Tlr7, Ikbkg, Fos, Traf6, Ikbkb, Mapk8, Map3k7, Chuk, Ppara, Mapk14, Map2k4, Elk1, Tlr3, Myd88, Jun, Eif2ak2, Pglyrp1
